Organism: Xenopus tropicalis
Source: Alliance of Genome Resources disease annotations
Evidence codes: IEA electronic annotation

Associated genes (1):
- gria1 (glutamate receptor, ionotropic, AMPA 1): implicated via orthology, IEA based on GRIA1 (Hsa)

Disease: autosomal recessive intellectual developmental disorder 76
An autosomal recessive intellectual developmental disorder that has material basis in homozygous mutation in the GRIA1 gene on chromosome 5q33.
Identifier: DOID:0081235
Synonyms: Mental Retardation, Autosomal Recessive 76; MRT76
Parent terms: is a autosomal recessive intellectual developmental disorder
